Organism: Homo sapiens
Source: DISEASES (Jensen lab), experiments channel; confidence from 1 to 5

Genes annotated directly: confidence 1, TIGA (9):
CTNNA3, CYTL1, DHX15, LINGO1, LRRTM3, NAT2, PPARGC1A, PSD3, STK32B

Term: essential tremor
A movement disorder that causes involuntary tremors, especially in the hands. It occurs alone without other neurological signs and symptoms.
Identifier: DOID:4990
Synonyms: benign essential tremor; benign essential tremors; essential tremors; familial tremor; familial tremors; hereditary essential tremor
Parent terms: is a Tremor
